Organism: Canis lupus familiaris
Source: Gene Ontology annotations
Aspect: cellular component
Evidence codes: IEA electronic annotation

Genes annotated directly: located in, IEA (30):
ZPBP2, PINK1, ACOT7, RPL28, TMEM132E, CCT5, EVX1, CALB1, GABRA5, PLXND1, HDAC6, MAPK8IP1, CCT3, MAP2, GSK3B, SLC2A13, GFAP, BRAF, CD200, RNF112, NAXE, CCT4, GNG3, TCP1, STEEP1,
GNAI2, PACRG, NF2, TRPV2, RIT2

Genes annotated directly: is active in, IEA (6):
- BMPR2 (bone morphogenetic protein receptor type 2)
- PIP4K2A (phosphatidylinositol-5-phosphate 4-kinase type 2 alpha)
- SCN11A (sodium voltage-gated channel alpha subunit 11)
- STK39 (serine/threonine kinase 39)
- SYN1 (synapsin I)
- WNK4 (WNK lysine deficient protein kinase 4)

Further genes annotated to more specific terms (210):
A0A8I3NFJ8, A0A8I3NK50, A0A8I3NKE3, A0A8I3PZH8, A0A8I3Q0E9, ADAM21, ADCYAP1, AGFG1, ALCAM, AMIGO1, APOB, APP, ARHGEF2, ASCL1, ASTN2, ATOH7, ATP13A2, ATP2B2, ATP7A, ATXN10, AZIN2, BRINP1, BRINP2, BRINP3, C9orf72,
CACNA1A, CACNA1B, CACNA1C, CACNA1E, CADM2, CARTPT, CD22, CDK5R1, CHRNA7, CIB1, CNTN2, COBL, CPLX2, CPNE5, CRH, CRMP1, DAB2IP, DBNL, DCTN1, DENND1A, DHX36, DIP2B, DNER, DPYSL2, DPYSL5,
DSCAM, ELAVL4, ELOVL5, EPHB2, ERMN, FCHSD1, FLRT1, FMR1, FYN, FZD3, G3BP1, GABRA2, GABRD, GAL, GAP43, GHRH, GIGYF2, GLRA1, GNA12, GPM6A, GRIK2, GRIN3A, GRIN3B, HCFC1, HDAC1,
HMCN1, HSP90AA1, IAPP, KCNA1, KCNA2, KCNB1, KCNB2, KCNC1, KCNC2, KCNC3, KCNC4, KCND1, KCND2, KCND3, KCNE3, KCNN2, KCNN3, KCNQ1, KLHL14, KLHL24, KNCN, KNDC1, KREMEN1, LOC119865231, LOC119868797,
LOC482172, LRIT3, LRRK2, MAP1A, MAP1B, MAP1S, MAPK8IP2, MAST1, MBP, MDGA1, MDGA2, MUSK, MYO1D, NAPEPLD, NAV2, NDEL1, NEURL1, NEUROG1, NGFR, NPPA, NRSN1, NRSN2, OPRM1, P2RX6, P2RY12,
PALLD, PALS1, PDE1A, PDE1C, PDYN, PENK, PI4K2A, PJVK, PMM2, PNOC, PPP1R1B, PRKAA1, PRKAA2, PRKCZ, PSEN1, PTK7, PTPRF, PTPRS, PURA, RAB17, RAB1A, RAC3, RAPGEF2, RCVRN, RGS8,
RIC3, RIN3, RTN4, RTN4R, RTN4RL1, RTN4RL2, RUFY3, S100A5, SARM1, SCN1A, SCN1B, SEMA4F, SEZ6, SEZ6L, SEZ6L2, SHTN1, SKOR1, SLC12A2, SLC12A5, SLC1A1, SLC22A3, SLC2A3, SLC3A2, SLC4A8, SLC5A7,
SLC6A1, SLC6A2, SLC6A3, SMN, SNCA, SNCB, SNCG, SORBS2, SORCS2, SPEGNB, SRD5A1, SRD5A2, STAU1, STAU2, STMN2, STRN4, SYAP1, TBX21, TGFB2, TH, TMEM100, TMEM266, TMEM50A, TMPRSS3, TNN,
TOP1, TPX2, TUBB3, TUBB4A, UBB, UCN, VPS13A, WDFY3, ZNF385A, ZPR1

GO term: cell body
The portion of a cell bearing surface projections such as axons, dendrites, cilia, or flagella that includes the nucleus, but excludes all cell projections.
Identifier: GO:0044297
Synonyms: cell soma
Parent terms: is a cellular anatomical structure
Child terms with annotated genes: neuronal cell body (215); cell body membrane (16)
